GO term: skeletal muscle fiber development
Species: Danio rerio
Database: Gene Ontology annotations
Description: The process whose specific outcome is the progression of the skeletal muscle fiber over time, from its formation to the mature structure. Muscle fibers are formed by the maturation of myotubes. They can be classed as slow, intermediate/fast or fast.
Identifier: GO:0048741
Synonyms: skeletal muscle fibre development; skeletal myofiber development; skeletal myofibre development
Parent terms: is a myotube cell development; part of skeletal muscle tissue development
Child terms with annotated genes: neuromuscular junction development, skeletal muscle fiber (2)
Aspect: biological process
Evidence codes: IBA biological aspect of ancestor; IDA direct assay; IEA electronic annotation; IGI genetic interaction; IMP mutant phenotype; ISS sequence or structural similarity

Genes annotated directly (49):
- klhl40a (kelch like family member 40a): acts upstream of or within, IMP PMID:23746549 | involved in, ISS; IEA
- myorg (myogenesis regulating glycosidase): involved in, IBA
- ryr3 (ryanodine receptor 3): involved in, IGI with ryr1a, ryr1b PMID:29754802; IMP PMID:29754802
- spry4 (sprouty homolog 4 (Drosophila)): acts upstream of or within, IMP PMID:23133395
- tars2 (threonyl-tRNA synthetase 2, mitochondrial): acts upstream of or within, IMP PMID:37454282
- klhl40b (kelch like family member 40b): acts upstream of or within, IMP PMID:23746549 | involved in, ISS; IEA
- tango2 (transport and golgi organization 2 homolog (Drosophila)): acts upstream of or within, IMP PMID:36261532; IMP PMID:37577943
- klhl41b (kelch like family member 41b): acts upstream of or within, IGI with ZFIN:ZDB-MRPHLNO-140213-5, ZFIN:ZDB-MRPHLNO-140213-7 PMID:24268659; IMP PMID:24268659 | involved in, IEA
- zgc:112052 (zgc:112052): acts upstream of or within, IMP PMID:33425903
- six1b (SIX homeobox 1b): acts upstream of or within, IGI with ZFIN:ZDB-MRPHLNO-081211-1, ZFIN:ZDB-MRPHLNO-140806-3 PMID:24634509 | involved in, IEA
- smo (smoothened, frizzled class receptor): acts upstream of or within, IMP PMID:21147088
- pygmb (phosphorylase, glycogen, muscle b): acts upstream of or within, IMP PMID:31747538
- mtm1 (myotubularin 1): acts upstream of or within, IMP PMID:19197364; IGI with ZFIN:ZDB-MRPHLNO-130910-6, ZFIN:ZDB-MRPHLNO-130910-8 PMID:23818870
- ccdc78 (coiled-coil domain containing 78): acts upstream of or within, IMP PMID:22818856
- six1a (SIX homeobox 1a): acts upstream of or within, IGI with ZFIN:ZDB-MRPHLNO-081211-1, ZFIN:ZDB-MRPHLNO-140806-3 PMID:24634509; IMP PMID:24634509 | involved in, IEA
- nfixa (nuclear factor I/Xa): acts upstream of or within, IMP PMID:23482488
- inpp5kb (inositol polyphosphate-5-phosphatase Kb): acts upstream of or within, IGI with ZFIN:ZDB-MRPHLNO-170505-10, ZFIN:ZDB-MRPHLNO-170505-9 PMID:28190456
- ryr1a (ryanodine receptor 1a (skeletal)): involved in, IGI with ryr3, ryr1b PMID:29754802; IMP PMID:29754802
- adss1 (adenylosuccinate synthase 1): acts upstream of or within, IMP PMID:26506222
- dok7b (docking protein 7b): acts upstream of or within, IMP PMID:20147321
- sil1 (SIL1 nucleotide exchange factor): acts upstream of or within, IMP PMID:27792754
- nphs1 (NPHS1 adhesion molecule, nephrin): acts upstream of or within, IMP PMID:19470472
- col6a1 (collagen, type VI, alpha 1): acts upstream of or within, IMP PMID:34992716
- six9 (SIX homeobox 9): involved in, IEA
- ripor2 (RHO family interacting cell polarization regulator 2): acts upstream of or within, IMP PMID:24687993
- gdf6a (growth differentiation factor 6a): acts upstream of or within, IMP PMID:23133395
- chrna1 (cholinergic receptor nicotinic alpha 1 subunit): acts upstream of or within, IMP PMID:16249237
- mybpc1 (myosin binding protein C1): acts upstream of or within, IMP PMID:23873045
- myo18aa (myosin XVIIIAa): acts upstream of or within, IGI with ZFIN:ZDB-MRPHLNO-151217-2, ZFIN:ZDB-MRPHLNO-151217-3 PMID:25160974; IMP PMID:25160974
- ambra1a (autophagy and beclin 1 regulator 1a): acts upstream of or within, IGI with ZFIN:ZDB-MRPHLNO-140918-3, ZFIN:ZDB-MRPHLNO-140918-5 PMID:24922546; IMP PMID:24922546 | involved in, IEA
- spast (spastin): acts upstream of or within, IMP PMID:32315314
- smyd1a (SET and MYND domain containing 1a): acts upstream of or within, IMP PMID:30817176
- shha (sonic hedgehog signaling molecule a): acts upstream of or within, IDA PMID:17699609; IGI with ZFIN:ZDB-MRPHLNO-070529-1, ZFIN:ZDB-MRPHLNO-070529-2, ZFIN:ZDB-MRPHLNO-070529-3, ZFIN:ZDB-MRPHLNO-070529-4 PMID:17699609; IGI with ZFIN:ZDB-MRPHLNO-071210-2, ZFIN:ZDB-MRPHLNO-071210-3 PMID:17699609
- ambra1b (autophagy and beclin 1 regulator 1b): acts upstream of or within, IGI with ZFIN:ZDB-MRPHLNO-140918-3, ZFIN:ZDB-MRPHLNO-140918-5 PMID:24922546; IMP PMID:24922546 | involved in, IEA
- rbfox1l (RNA binding fox-1 homolog 1, like): acts upstream of or within, IGI with ZFIN:ZDB-MRPHLNO-111205-1, ZFIN:ZDB-MRPHLNO-111205-3 PMID:21925157
- myod1 (myogenic differentiation 1): acts upstream of or within, IGI with ZFIN:ZDB-MRPHLNO-070118-1, ZFIN:ZDB-MRPHLNO-070706-1 PMID:17094960; IMP PMID:17094960; IGI with shha, ZFIN:ZDB-MRPHLNO-071210-2, ZFIN:ZDB-MRPHLNO-071210-3 PMID:17699609; IGI with ZFIN:ZDB-MRPHLNO-070529-1, ZFIN:ZDB-MRPHLNO-070529-2, ZFIN:ZDB-MRPHLNO-070529-3, ZFIN:ZDB-MRPHLNO-070529-4 PMID:17699609; 2 more
- inpp5ka (inositol polyphosphate-5-phosphatase Ka): acts upstream of or within, IGI with ZFIN:ZDB-MRPHLNO-170505-10, ZFIN:ZDB-MRPHLNO-170505-9 PMID:28190456; IMP PMID:28940338
- lmod3 (leiomodin 3 (fetal)): involved in, ISS
- tcap (titin-cap (telethonin)): acts upstream of or within, IMP PMID:35372370
- pbx2 (pre-B-cell leukemia homeobox 2): acts upstream of or within, IGI with shha, ZFIN:ZDB-MRPHLNO-070529-1, ZFIN:ZDB-MRPHLNO-070529-2, ZFIN:ZDB-MRPHLNO-070529-3 PMID:17699609; IGI with ZFIN:ZDB-MRPHLNO-070529-1, ZFIN:ZDB-MRPHLNO-070529-2, ZFIN:ZDB-MRPHLNO-070529-3, ZFIN:ZDB-MRPHLNO-070529-4 PMID:17699609
- rbfox2 (RNA binding fox-1 homolog 2): acts upstream of or within, IGI with ZFIN:ZDB-MRPHLNO-111205-1, ZFIN:ZDB-MRPHLNO-111205-3 PMID:21925157
- actn2b (actinin, alpha 2b): acts upstream of or within, IMP PMID:22253474
- si:ch211-117c19.1 (si:ch211-117c19.1): involved in, IEA
- selenon (selenoprotein N): acts upstream of or within, IMP PMID:17123513 | involved in, IBA
- smpx (small muscle protein X-linked): acts upstream of or within, IMP PMID:34204426
- scube3 (signal peptide, CUB domain, EGF-like 3): acts upstream of or within, IMP PMID:24849601
- mtmr12 (myotubularin related protein 12): acts upstream of or within, IGI with ZFIN:ZDB-MRPHLNO-130910-6, ZFIN:ZDB-MRPHLNO-130910-8 PMID:23818870; IMP PMID:23818870
- klhl41a (kelch like family member 41a): acts upstream of or within, IGI with ZFIN:ZDB-MRPHLNO-140213-5, ZFIN:ZDB-MRPHLNO-140213-7 PMID:24268659; IMP PMID:24268659 | involved in, IEA
- b4galt7 (beta-1,4-galactosyltransferase 7): acts upstream of or within, IMP PMID:31862401

Further genes annotated to more specific terms (1):
- myo9ab (myosin IXAb)
